# response to cGMP

Organism: Bos taurus
Source: Gene Ontology annotations
Aspect: biological process
Evidence codes: IEA electronic annotation

Any process that results in a change in state or activity of a cell or an organism (in terms of movement, secretion, enzyme production, gene expression, etc.) as a result of a cGMP (cyclic GMP, guanosine 3',5'-cyclophosphate) stimulus.

Genes annotated directly (1):
- TLR7 (toll like receptor 7): involved in, IEA

Further genes annotated to more specific terms (5):
- RAPGEF2 (Rap guanine nucleotide exchange factor 2)
- HCN4 (hyperpolarization activated cyclic nucleotide gated potassium channel 4)
- HCN2 (hyperpolarization activated cyclic nucleotide gated potassium and sodium channel 2)
- PDE2A (phosphodiesterase 2A)
- PDE3A (phosphodiesterase 3A)

Identifier: GO:0070305
Synonyms: response to 3',5' cGMP; response to 3',5'-cGMP; response to cyclic GMP; response to guanosine 3',5'-cyclophosphate
Parent terms: is a response to purine-containing compound; is a response to organophosphorus; is a response to oxygen-containing compound
Child terms with annotated genes: cellular response to cGMP (5)
